Relations of Homo sapiens KLHL15 in curated interaction databases, through Pathway Commons

KLHL15 interacts with ACP5 (IntAct/BioGRID) [PMID 26186194, 28514442, 33961781]; ARIH1 (BioGRID) [PMID 27565346]; C10orf88 (IntAct/BioGRID) [PMID 28514442, 33961781]; C2orf68 (IntAct/BioGRID) [PMID 26186194, 28514442, 33961781]; CACNB1 (IntAct/BioGRID) [PMID 28514442, 33961781]; CAVIN1 (IntAct/BioGRID) [PMID 28514442, 33961781]; CCDC33 (BioGRID) [PMID 33961781]; CD72 (IntAct/BioGRID) [PMID 28514442, 33961781]; CDC42EP4 (IntAct/BioGRID) [PMID 26186194, 28514442, 33961781]; CER1 (IntAct/BioGRID) [PMID 26186194, 28514442, 33961781]; COPS3 (BioGRID) [PMID 26186194, 33961781]; COPS5 (IntAct/BioGRID) [PMID 19615732, 21145461]; COPS6 (IntAct/BioGRID) [PMID 19615732, 21145461, 33961781]; COPS9 (BioGRID) [PMID 33961781]; CSN1S1 (IntAct/BioGRID) [PMID 28514442, 33961781]; CUL3 (IntAct/BioGRID) [PMID 21145461, 23135275, 27561354, 28514442, 33130828, 33961781 and 1 more]; CUL5 (IntAct/BioGRID) [PMID 21145461]; DCLK1 (IntAct/BioGRID) [PMID 33199366]; DCLK2 (IntAct/BioGRID) [PMID 33199366]; DCUN1D1 (IntAct/BioGRID) [PMID 21145461]; DCX (BioGRID) [PMID 33199366]; DMAP1 (BioGRID) [PMID 33961781]; DMRTB1 (IntAct/BioGRID) [PMID 28514442, 33961781]; ELP5 (IntAct/BioGRID) [PMID 28514442, 33961781]; ELP6 (IntAct/BioGRID) [PMID 28514442, 33961781].
KLHL15 interacts with EPB41L2 (BioGRID) [PMID 33961781]; EPOP (IntAct/BioGRID) [PMID 27705803]; FAM110D (BioGRID) [PMID 33961781]; FAM161B (IntAct/BioGRID) [PMID 28514442, 33961781]; FRMD3 (IntAct/BioGRID) [PMID 28514442, 33961781]; GDPD5 (BioGRID) [PMID 33961781]; GFUS (BioGRID) [PMID 33961781]; GPR150 (BioGRID) [PMID 33961781]; HSP90AA1 (BioGRID) [PMID 22939624]; HSP90AB1 (IntAct) [PMID 22939624]; ICAM4 (BioGRID) [PMID 33961781]; IDS (IntAct/BioGRID) [PMID 26186194, 28514442, 33961781]; KISS1 (BioGRID) [PMID 33961781]; KLHL13 (BioGRID) [PMID 33961781]; KLHL14 (BioGRID) [PMID 33961781]; KPTN (IntAct/BioGRID) [PMID 26186194, 28514442, 33961781]; LIMCH1 (IntAct/BioGRID) [PMID 26186194, 28514442, 33961781]; LZTS2 (BioGRID) [PMID 29395067]; MMP2 (IntAct/BioGRID) [PMID 28514442, 33961781]; NABP2 (BioGRID) [PMID 33961781]; NEDD8 (IntAct/BioGRID) [PMID 21145461]; NEURL4 (IntAct) [PMID 29426014]; NUDCD3 (IntAct/BioGRID) [PMID 25036637, 33961781]; PABIR1 (IntAct/BioGRID) [PMID 26186194, 28514442, 33961781]; PLEKHA4 (BioGRID) [PMID 31091453].
KLHL15 interacts with POMC (IntAct/BioGRID) [PMID 28514442, 33961781]; PPIA (BioGRID) [PMID 33961781]; PPP2CA (BioGRID) [PMID 23135275]; PPP2R1A (BioGRID) [PMID 23135275]; PPP2R2B (BioGRID) [PMID 23135275]; PRRC2B (IntAct/BioGRID) [PMID 26186194, 28514442, 33961781]; PRSS8 (BioGRID) [PMID 33961781]; RAB11FIP5 (BioGRID) [PMID 33961781]; RBBP8 (BioGRID) [PMID 27561354, 33961781, 35219381]; RBX1 (BioGRID) [PMID 33504946]; RNF34 (IntAct/BioGRID) [PMID 28514442, 33961781]; RNPS1 (BioGRID) [PMID 33961781]; RPL28 (IntAct/BioGRID) [PMID 28514442]; SAMD7 (IntAct/BioGRID) [PMID 26186194, 28514442, 33961781]; SORBS3 (BioGRID) [PMID 33961781]; SULF2 (BioGRID) [PMID 33961781]; TESMIN (BioGRID) [PMID 33961781]; THEM5 (BioGRID) [PMID 33961781]; TLDC2 (IntAct/BioGRID) [PMID 28514442]; TMEM30B (IntAct/BioGRID) [PMID 28514442, 33961781]; TNRC6A (BioGRID) [PMID 29395067]; TNRC6B (BioGRID) [PMID 29395067]; TNS2 (IntAct/BioGRID) [PMID 27880917, 28330616]; TOR1AIP1 (IntAct/BioGRID) [PMID 28514442, 33961781]; TRIM25 (BioGRID) [PMID 29117863].
KLHL15 interacts with VIRMA (BioGRID) [PMID 29507755]; WRAP73 (IntAct/BioGRID) [PMID 26186194, 28514442, 33961781]; ZNF366 (BioGRID) [PMID 33961781]; ZNF444 (BioGRID) [PMID 26186194, 33961781]; ZNF511 (IntAct/BioGRID) [PMID 26186194, 28514442, 33961781].
KLHL15 is in a complex with CUL3 (IntAct) [PMID 14681455, 24959344, 29249570, 33199366, 35580799]; RBX1 (IntAct) [PMID 14681455, 24959344, 29249570, 33199366, 35580799].